Organism: Homo sapiens
Source: Enrichr library Rummagene transcription factors
Set type: gene sets mined from supplementary tables of open-access papers
Resource: https://rummagene.com/

Genes (18):
TP53, WT1, TYRO3, TSC2, NSD3, TSC1, TGFBR2, ZNF703, ZNF217, VHL, TIPARP, XRCC2, TNFAIP3, U2AF1, VEGFA, NSD2, TNFRSF14, XPO1

Gene set: PMC10262980-NIHMS1793749-supplement-22.pdf-3-TET2 TET2
Study: PMC10262980
